maintenance of protein location in cell
Gallus gallus, Gene Ontology annotations

Any process in which a protein is maintained in a specific location within, or in the membrane of, a cell, and is prevented from moving elsewhere.

Identifier: GO:0032507
Parent terms: is a maintenance of protein location; is a maintenance of location in cell
Child terms with annotated genes: maintenance of protein location in mast cell secretory granule (1); maintenance of protein location in T cell secretory granule (1); protein retention in Golgi apparatus (2); maintenance of protein localization in organelle (22); maintenance of protein location in membrane (2); maintenance of protein localization at cell tip (1)
Aspect: biological process
Evidence codes: IEA electronic annotation

Genes annotated directly (1):
- A0A8V1AA19: involved in, IEA

Further genes annotated to more specific terms (28):
- ARL2BP (ADP ribosylation factor like GTPase 2 binding protein)
- SUN2 (Sad1 and UNC84 domain containing 2)
- CCDC88A (coiled-coil domain containing 88A)
- A0A8V0ZRY6
- TAF8 (TATA-box binding protein associated factor 8)
- RER1 (retention in endoplasmic reticulum sorting receptor 1)
- PGR (progesterone receptor)
- ANK3 (ankyrin 3)
- SORL1 (sortilin related receptor 1)
- BBS4 (Bardet-Biedl syndrome 4)
- PKP2 (plakophilin 2)
- KDELR3 (KDEL endoplasmic reticulum protein retention receptor 3)
- TAF3 (TATA-box binding protein associated factor 3)
- SUN1 (Sad1 and UNC84 domain containing 1)
- ERLEC1 (endoplasmic reticulum lectin 1)
- INSIG2 (insulin induced gene 2)
- HSPA5 (heat shock 70kDa protein 5 (glucose-regulated protein, 78kDa))
- FAM76B (family with sequence similarity 76 member B)
- PARK7 (Parkinsonism associated deglycase)
- RANGAP1 (Ran GTPase activating protein 1)
- KDELR2 (KDEL endoplasmic reticulum protein retention receptor 2)
- HNRNPU (heterogeneous nuclear ribonucleoprotein U)
- COG7 (component of oligomeric golgi complex 7)
- PINK1 (PTEN induced putative kinase 1)
- BARD1 (BRCA1 associated RING domain 1)
- INSIG1 (insulin induced gene 1)
- SUPT7L (SPT7-like STAGA complex gamma subunit)
- TOPORS (TOP1 binding arginine/serine rich protein)
